PMC4122406-pone.0104158.s010.pdf-38-HOXA3 HOXA3
Homo sapiens, Enrichr library Rummagene transcription factors

Study: PMC4122406
Set type: gene sets mined from supplementary tables of open-access papers
Resource: https://rummagene.com/

Genes (32):
HSPA12B, HOXC10, HSPB8, HOXA9, HOXD11, HPCAL1, HSPA2, HOXD8, HSD17B2, HRH3, HOXD3, HOXD1, HPCA, HOXA7, HOXB4, HOXB1, HOXA5, HOXA4, HOXC11, HSDL1, HRC, HOXD4, HOXD9, HRH1, HOXD13,
HSPB9, HOXC5, HOXB2, HOXB8, HPSE, HRH2, HOXA6
